# valvular

Organism: Homo sapiens
Source: Harmonizome dataset GeneRIF Biological Term Annotations
Set type: biological term
Association: gene-biological term associations from literature-supported statements describing functions of genes
Measurement: association by literature curation

Genes (39):
- AGTR1 (angiotensin II receptor type 1)
- AHSG (alpha 2-HS glycoprotein)
- ALOX5 (arachidonate 5-lipoxygenase)
- CASR (calcium sensing receptor)
- CCN2 (cellular communication network factor 2)
- CD44 (CD44 molecule (IN blood group))
- CNMD (chondromodulin)
- COL1A2 (collagen type I alpha 2 chain)
- COL3A1 (collagen type III alpha 1 chain)
- CXCL12 (C-X-C motif chemokine ligand 12)
- CXCL16 (C-X-C motif chemokine ligand 16)
- CXCL9 (C-X-C motif chemokine ligand 9)
- CYP2C9 (cytochrome P450 family 2 subfamily C member 9)
- CYP4F2 (cytochrome P450 family 4 subfamily F member 2)
- FLNA (filamin A)
- FN1 (fibronectin 1)
- KL (klotho)
- MIR30B (microRNA 30b)
- MMP1 (matrix metallopeptidase 1)
- NEWENTRY
- NFATC1 (nuclear factor of activated T cells 1)
- NOS3 (nitric oxide synthase 3)
- NPPB (natriuretic peptide B)
- P2RY2 (purinergic receptor P2Y2)
- PROCR (protein C receptor)
- REN (renin)
- RETN (resistin)
- SP7 (Sp7 transcription factor)
- TGFB1 (transforming growth factor beta 1)
- THBD (thrombomodulin)
- TNC (tenascin C)
- TNF (tumor necrosis factor)
- TNFRSF11B (TNF receptor superfamily member 11b)
- TNFRSF12A (TNF receptor superfamily member 12A)
- TNFSF11 (TNF superfamily member 11)
- VCAN (versican)
- VEGFA (vascular endothelial growth factor A)
- VKORC1 (vitamin K epoxide reductase complex subunit 1)
- VWF (von Willebrand factor)
